Organism: Mus musculus
Source: miEAA, miRPathDB GO Biological process mature

microRNAs (4):
- mmu-miR-1306-5p
- mmu-miR-466b-5p
- mmu-miR-466c-5p
- mmu-miR-466o-5p

microRNA set: protein depolymerization
